Cell type: Cancer stem cell, Brain, Neuroblastoma
Species: Homo sapiens
Database: CellMarker 2.0
Papers: Nicotine promotes brain metastasis by polarizing microglia and suppressing innate immune function. Journal of the American Chemical Society 2019 (PMID 30689374) | Interplay between MycN and c-Myc regulates radioresistance and cancer stem cell phenotype in neuroblastoma upon glutamine deprivation. Theranostics 2020 (PMID 32483461)
Tissue: Brain
Condition: Neuroblastoma

Marker genes (6):
- ALDH: experiment (PMID 32483461)
- KIT (KIT proto-oncogene, receptor tyrosine kinase): reported as CD117; experiment (PMID 32483461)
- SH-SY5Y: experiment (PMID 30689374)
- PROM1 (prominin 1): reported as CD133; experiment (PMID 30689374, 32483461)
- POU5F1 (POU class 5 homeobox 1): reported as OCT4; experiment (PMID 32483461)
- IMR32: experiment (PMID 30689374)
